Organism: Homo sapiens
Source: Harmonizome dataset GeneRIF Biological Term Annotations
Set type: biological term
Association: gene-biological term associations from literature-supported statements describing functions of genes
Measurement: association by literature curation

Genes (10):
- COMT (catechol-O-methyltransferase)
- MAPT (microtubule associated protein tau)
- HTR6 (5-hydroxytryptamine receptor 6)
- NRG1 (neuregulin 1)
- DAOA (D-amino acid oxidase activator)
- CACNA1C (calcium voltage-gated channel subunit alpha1 C)
- BDNF (brain derived neurotrophic factor)
- APOE (apolipoprotein E)
- CNTNAP2 (contactin associated protein 2)
- SNCA (synuclein alpha)

Gene list: semantic
